positive regulation of blood pressure
Xenopus laevis, Gene Ontology annotations

Any process in which the force of blood traveling through the circulatory system is increased.

Identifier: GO:0045777
Synonyms: up regulation of blood pressure; up-regulation of blood pressure; upregulation of blood pressure
Parent terms: is a regulation of blood pressure
Aspect: biological process
Evidence codes: ISS sequence or structural similarity

Genes annotated directly (2):
- id2.L (inhibitor of DNA binding 2 L homeolog): acts upstream of or within, ISS
- id2.S (inhibitor of DNA binding 2 S homeolog): acts upstream of or within, ISS
